Organism: Gallus gallus
Source: Gene Ontology annotations
Aspect: biological process
Evidence codes: IBA biological aspect of ancestor; IEA electronic annotation

Genes annotated directly (3):
- SLIT2 (slit guidance ligand 2): involved in, IBA; IEA
- SLIT1 (slit guidance ligand 1): involved in, IBA; IEA
- SLIT3 (slit guidance ligand 3): involved in, IBA; IEA

Genes annotated directly: involved in, IBA (14):
- HOMER3 (homer scaffolding protein 3)
- LOC107049953 (semaphorin-4C-like)
- SEMA3A (semaphorin 3A)
- SEMA3B (semaphorin 3B)
- SEMA3C (semaphorin 3C)
- SEMA3D (semaphorin 3D)
- SEMA3DL (semaphorin 3D)
- SEMA3E (semaphorin 3E)
- SEMA3F (semaphorin 3F)
- SEMA3G (semaphorin 3G)
- SEMA4B (semaphorin 4B)
- SEMA4D (semaphorin 4D)
- SEMA4G (semaphorin 4G)
- SEMA7A (semaphorin 7A)

Genes annotated directly: involved in, IEA (17):
- A0A8V0ZUU8
- APOA1 (apolipoprotein AI)
- EFNA5 (ephrin A5)
- EPHA7 (EPH receptor A7)
- FLRT2 (fibronectin leucine rich transmembrane protein 2)
- FLRT3 (fibronectin leucine rich transmembrane protein 3)
- ITGAV (integrin subunit alpha V)
- ITGB3 (integrin subunit beta 3)
- NRG1 (neuregulin 1)
- NRG3 (neuregulin 3)
- PLXNA4 (plexin A4)
- SEMA5A (semaphorin 5A)
- SEMA5B (semaphorin 5B)
- SEMA6A (semaphorin 6A)
- SEMA6B (semaphorin 6B)
- SEMA6C (semaphorin 6C)
- SEMA6D (semaphorin 6D)

Further genes annotated to more specific terms (2):
NTN1, ROBO1

GO term: negative chemotaxis
The directed movement of a motile cell or organism towards a lower concentration of a chemical.
Identifier: GO:0050919
Synonyms: chemoaversion; chemorepulsion
Parent terms: is a chemotaxis
Child terms with annotated genes: chemorepulsion involved in postnatal olfactory bulb interneuron migration (2); chemorepulsion of axon (1)
